Organism: Homo sapiens
Source: Gene Ontology annotations
Aspect: cellular component
Further genes annotated only to more specific terms: 428
Evidence codes: IEA electronic annotation

Genes annotated directly (1):
- SND1 (staphylococcal nuclease and tudor domain containing 1): part of, IEA

GO term: RNAi effector complex
Any protein complex that mediates the effects of small interfering RNAs on gene expression. Most known examples contain one or more members of the Argonaute family of proteins.
Identifier: GO:0031332
Parent terms: is a ribonucleoprotein complex
Child terms with annotated genes: RISC complex (428)
